SH3D19
Homo sapiens, miEAA, NPInter mature

microRNAs (41):
hsa-miR-3174 hsa-miR-1297 hsa-miR-301a-3p hsa-miR-152-3p hsa-miR-19b-1-5p hsa-miR-518a-3p hsa-miR-665 hsa-miR-488-3p hsa-miR-183-3p hsa-miR-935 hsa-miR-548p hsa-miR-301b-3p hsa-miR-4465 hsa-miR-205-3p hsa-miR-26a-2-3p hsa-miR-144-3p hsa-miR-501-3p hsa-miR-148a-3p hsa-miR-578 hsa-miR-19a-3p hsa-miR-30e-3p hsa-miR-3666 hsa-miR-519c-3p hsa-miR-454-3p hsa-miR-527
hsa-miR-3145-3p hsa-miR-148b-3p hsa-miR-519b-3p hsa-miR-212-5p hsa-miR-130a-3p hsa-miR-487b-3p hsa-miR-30a-3p hsa-miR-132-3p hsa-miR-519a-3p hsa-miR-130b-3p hsa-miR-335-3p hsa-miR-223-3p hsa-miR-30d-3p hsa-miR-4295 hsa-miR-502-5p hsa-miR-26b-3p
